Organism: Homo sapiens
Source: Enrichr library Pfam InterPro Domains
Set type: genes whose proteins contain a domain or belong to a family
Resource: ftp://ftp.ebi.ac.uk/pub/databases/interpro/

Genes (16):
MMRN2, EMILIN3, EMILIN2, EGFL8, EMID1, MMRN1, PEAR1, SSPOP, UMODL1, MEGF11, TGFBI, EGFL7, EMILIN1, MEGF10, POSTN, IPR011489

Set: EMI
